Relations of Homo sapiens TP53INP1 in curated interaction databases, through Pathway Commons

TP53INP1 interacts with ASPM (IntAct/BioGRID) [PMID 28514442, 33961781]; ATF2 (BIND) [PMID 15546613]; CAMK2D (IntAct) [PMID 29426014]; CHUK (BIND) [PMID 15808510]; CTNNB1 (BIND) [PMID 15592430]; E2F1 (BIND) [PMID 11799067, 15706352]; E2F2 (BIND) [PMID 15706352]; E2F3 (BIND) [PMID 15706352]; E2F4 (BIND) [PMID 11799067, 15525513, 15706352, 15782160]; ELAVL1 (BioGRID) [PMID 19322201]; ERBB2 (BIND) [PMID 15380516]; ESR1 (BIND) [PMID 15808510]; FUBP1 (BIND) [PMID 15502847]; GABARAP (IntAct/BioGRID) [PMID 22421968, 32296183]; GABARAPL1 (IntAct/BioGRID) [PMID 32296183]; GABARAPL2 (IntAct/BioGRID) [PMID 22421968, 32296183]; H4C1 (BIND) [PMID 15765097]; H4C11 (BIND) [PMID 15765097]; H4C12 (BIND) [PMID 15765097]; H4C13 (BIND) [PMID 15765097]; H4C14 (BIND) [PMID 15765097]; H4C15 (BIND) [PMID 15765097]; H4C16 (BIND) [PMID 15765097]; H4C2 (BIND) [PMID 15765097]; H4C3 (BIND) [PMID 15765097].
TP53INP1 interacts with H4C4 (BIND) [PMID 15765097]; H4C5 (BIND) [PMID 15765097]; H4C6 (BIND) [PMID 15765097]; H4C8 (BIND) [PMID 15765097]; H4C9 (BIND) [PMID 15765097]; HDAC1 (BIND) [PMID 15674334]; HIPK2 (BioGRID/HPRD) [PMID 12851404]; HNRNPL (BioGRID) [PMID 28611215]; IFI35 (BIND) [PMID 15380516]; JUN (BIND) [PMID 15546613]; KAT14 (IntAct/BioGRID) [PMID 28514442]; MAP1LC3A (BioGRID) [PMID 22421968]; MAP1LC3C (IntAct/BioGRID) [PMID 32296183]; MYC (BIND) [PMID 15856024]; NCOA3 (BIND) [PMID 15808510]; NFATC2 (BIND) [PMID 15897878]; ORC2 (BIND) [PMID 15910003]; POLR2A (BIND) [PMID 15808510, 15899964]; PRKCD (BIND/IntAct) [PMID 12805378, 16377624]; RARA (BIND) [PMID 12805378]; RBL2 (BIND) [PMID 15525513]; REST (BIND) [PMID 15035981]; SEC22A (IntAct/BioGRID) [PMID 32296183]; SMARCA4 (BIND) [PMID 15035981]; SMARCC2 (BIND) [PMID 15035981].
TP53INP1 interacts with SP1 (BIND) [PMID 15674334]; SQSTM1 (BioGRID) [PMID 22421968]; TAF1 (BIND) [PMID 15899964]; TBC1D4 (IntAct/BioGRID) [PMID 28514442, 33961781]; TCF7L2 (BIND) [PMID 16007074]; TP53 (BIND/BioGRID/HPRD) [PMID 11511362, 12851404, 14623878, 15607964, 15674334]; UNC119 (IntAct/BioGRID) [PMID 32296183]; XRCC5 (BIND) [PMID 15910003]; YEATS2 (IntAct/BioGRID) [PMID 28514442]; YPEL3 (BioGRID) [PMID 32296183]; ZBTB17 (BIND) [PMID 15856024]; ZBTB9 (IntAct/BioGRID) [PMID 28514442, 33961781]; ZNF236 (BIND) [PMID 15897878].